microRNA set: GAGAGAC
Species: Gallus gallus
Database: miEAA, miRBase Seed family mature

microRNAs (1):
gga-miR-6571-3p
